# 2310045N01Rik

Organism: Mus musculus
Source: miEAA, miRTarBase mature

microRNAs (1):
mmu-miR-7b-5p
